Set: transcriptional repressor activity, RNA polymerase II transcription regulatory region sequence-specific binding (GO:0001227)
Species: Drosophila melanogaster
Database: FlyEnrichr library GO Molecular Function 2018
Set type: genes annotated to a Gene Ontology molecular function

Genes (72):
- mid (midline)
- HHEX (Hematopoietically expressed homeobox)
- CG42741 (uncharacterized protein)
- CG14655 (uncharacterized protein)
- E(spl)mbeta-HLH (Enhancer of split mbeta, helix-loop-helix)
- E(spl)m7-HLH (Enhancer of split m7, helix-loop-helix)
- Blimp-1 (Blimp-1)
- CG2120 (uncharacterized protein)
- Jarid2 (Jumonji, AT rich interactive domain 2)
- Rbf (Retinoblastoma-family protein)
- ttk (tramtrack)
- pros (prospero)
- ush (u-shaped)
- chn (charlatan)
- CG12236 (uncharacterized protein)
- CG12605 (uncharacterized protein)
- FoxK (Forkhead box K)
- E(spl)mdelta-HLH (Enhancer of split mdelta, helix-loop-helix)
- CG12299 (uncharacterized protein)
- Rbf2 (Retinoblastoma-family protein 2)
- CG1529 (uncharacterized protein)
- hry (hairy)
- Sidpn (similar to Deadpan)
- knrl (knirps-like)
- Zif (Zinc-finger protein)
- CG43689 (uncharacterized protein)
- E(spl)m3-HLH (Enhancer of split m3, helix-loop-helix)
- Kdm4B (Lysine demethylase 4B)
- E2f2 (E2F transcription factor 2)
- E(spl)m5-HLH (Enhancer of split m5, helix-loop-helix)
- kni (knirps)
- CG1233 (uncharacterized protein)
- cwo (clockwork orange)
- CG43347 (uncharacterized protein)
- vri (vrille)
- CG4360 (uncharacterized protein)
- E(spl)m8-HLH (Enhancer of split m8, helix-loop-helix)
- CG9932 (uncharacterized protein)
- tio (tiptop)
- Max (Max)
- Su(H) (Suppressor of Hairless)
- dpn (deadpan)
- CG1965 (uncharacterized protein)
- Kdm4A (Lysine demethylase 4A)
- CHES-1-like (Checkpoint suppressor 1-like)
- Kdm5 (Lysine demethylase 5)
- CG32767 (uncharacterized protein)
- esg (escargot)
- CG1663 (uncharacterized protein)
- tsh (teashirt)
- Pur-alpha (Purine-rich binding protein-alpha)
- Gsc (Goosecoid)
- phol (pleiohomeotic like)
- CG7987 (uncharacterized protein)
- CG10959 (uncharacterized protein)
- svp (seven up)
- CG12071 (uncharacterized protein)
- CG7691 (uncharacterized protein)
- CG11398 (uncharacterized protein)
- eg (eagle)
- dsx (doublesex)
- dsf (dissatisfaction)
- en (engrailed)
- CG15011 (uncharacterized protein)
- cic (capicua)
- Hey (Hairy/E(spl)-related with YRPW motif)
- CG1024 (uncharacterized protein)
- pho (pleiohomeotic)
- CG31224 (uncharacterized protein)
- stc (shuttle craft)
- E(spl)mgamma-HLH (Enhancer of split mgamma, helix-loop-helix)
- klu (klumpfuss)
